Transcription factor: Esrra (estrogen related receptor, alpha)
Species: Mus musculus
Database: TFLink, small-scale evidence

Targets (9):
- Acadm (acyl-Coenzyme A dehydrogenase, medium chain): chromatin immunoprecipitation assay, inferred by curator [GTRD, TRRUST]; PMID 29087512, 16912093, 27924024, 16061943
- Apoa4 (apolipoprotein A-IV): inferred by curator [TRRUST]; PMID 15466464, 29087512
- Nrip1 (nuclear receptor interacting protein 1): inferred by curator [TRRUST]; PMID 16923809, 29087512
- Ppara (peroxisome proliferator activated receptor alpha): chromatin immunoprecipitation assay, inferred by curator [GTRD, TRRUST]; PMID 29087512, 27924024, 15456881
- Ppargc1a (peroxisome proliferative activated receptor, gamma, coactivator 1 alpha): inferred by curator [TRRUST]; PMID 16267049, 29087512
- Rb1cc1 (RB1-inducible coiled-coil 1): chromatin immunoprecipitation assay, inferred by curator [GTRD, TRRUST]; PMID 18039682, 29087512, 27924024
- Sgpp1 (sphingosine-1-phosphate phosphatase 1): inferred by curator [TRRUST]; PMID 18234909, 20417614, 29087512, 9869301
- Spp1 (secreted phosphoprotein 1): inferred by curator [TRRUST]; PMID 18234909, 20417614, 29087512, 9869301
- Trp53 (transformation related protein 53): inferred by curator [TRRUST]; PMID 17157980, 29087512
